Organism: Mus musculus
Source: Enrichr library miRTarBase 2017
Set type: experimentally supported targets of a microRNA
Resource: http://mirtarbase.mbc.nctu.edu.tw/

Genes (12):
Akap8 Azi2 Ccdc157 Ecm2 Eif2s1 Fli1 Il7 Neu4 Ric8b Slc11a2 Slc25a42 Ttll1

Gene set: mmu-miR-1839-5p
